RPS6KB2 (ribosomal protein S6 kinase B2)
Homo sapiens, KEA3, PTMsigDB library

Content: substrates from PTMsigDB

Substrates (7):
- EEF2K (eukaryotic elongation factor 2 kinase)
- GSK3B (glycogen synthase kinase 3 beta)
- HNRNPA1 (heterogeneous nuclear ribonucleoprotein A1)
- HSPB1 (heat shock protein family B (small) member 1)
- KRT18 (keratin 18)
- RICTOR (RPTOR independent companion of MTOR complex 2)
- TARBP2 (TARBP2 subunit of RISC loading complex)
